Organism: Caenorhabditis elegans
Source: Alliance of Genome Resources disease annotations
Evidence codes: IEA electronic annotation

Associated genes (1):
- F32D8.14 (Protein YIPF): implicated via orthology, IEA based on YIPF5 (Hsa)

Disease: microcephaly, epilepsy, and diabetes syndrome 2
A microcephaly, epilepsy, and diabetes syndrome that has material basis in homozygous mutation in the YIPF5 gene on chromosome 5q31.
Identifier: DOID:0070831
Synonyms: MEDS2
Parent terms: is a microcephaly, epilepsy, and diabetes syndrome
